microRNA set: UCGGUUA
Species: Gallus gallus
Database: miEAA, miRBase Seed family mature

microRNAs (1):
gga-miR-9b-5p
